negative regulation of neutrophil activation (GO:1902564)
Homo sapiens, miEAA, GO Annotations indirect mature

microRNAs (17):
hsa-miR-376c-5p, hsa-miR-128-3p, hsa-miR-7114-5p, hsa-miR-4752, hsa-miR-29b-3p, hsa-miR-376b-5p, hsa-miR-8485, hsa-miR-3939, hsa-miR-107, hsa-miR-5191, hsa-miR-148b-3p, hsa-miR-18a-5p, hsa-miR-659-3p, hsa-miR-8056, hsa-miR-3691-5p, hsa-miR-588, hsa-miR-9-5p
